microRNA set: CAACAGU
Species: Homo sapiens
Database: miEAA, miRBase Seed family mature

microRNAs (1):
- hsa-miR-4709-5p
